# congenital amegakaryocytic thrombocytopenia 1

Organism: Danio rerio
Source: Alliance of Genome Resources disease annotations
Evidence codes: IEA electronic annotation

A congenital amegakaryocytic thrombocytopenia that is characterized by onset of thrombocytopenia and megakaryocytopenia in infancy or early childhood that has material basis in autosomal homozygous or compound heterozygous mutation in the myeloproliferative leukemia virus oncogene on chromosome 1p34.

Associated genes (1):
- mpl (MPL proto-oncogene, thrombopoietin receptor): implicated via orthology, IEA based on MPL (Hsa)

Identifier: DOID:0061005
Synonyms: CAMT1
Parent terms: is a congenital amegakaryocytic thrombocytopenia
